# Dystonia 28

Organism: Homo sapiens
Source: Orphanet rare diseases and associated genes

A rare persistent combined dystonia characterized by childhood onset of progressive dystonia typically beginning in the lower limbs and eventually progressing to generalized dystonia with involvement of the upper limbs, trunk, face, and neck. Variable developmental delay and intellectual disability, as well as mild microcephaly, short stature, abnormal eye movements, and slightly dysmorphic facial features have been reported in association.

Associated genes (1):
- KMT2B (lysine methyltransferase 2B): disease-causing germline mutation(s), PMID:27992417

Identifier: ORPHA:589618
Parent terms: is a Persistent combined dystonia; is a Rare syndromic intellectual disability without multiple congenital anomalies/dysmorphic syndrome
